Organism: Caenorhabditis elegans
Source: GTRD 18.06 (part 1 of 2)
Method: at least one ChIP-seq meta-cluster of the factor in the promoter, -1000 to +100 bp from the transcription start site

Bound genes (4420):
21ur-10034, 21ur-10063, 21ur-1010, 21ur-10101, 21ur-10153, 21ur-10205, 21ur-10208, 21ur-10250, 21ur-10332, 21ur-10334, 21ur-10433, 21ur-10491, 21ur-10524, 21ur-10547, 21ur-10581, 21ur-10734, 21ur-10800, 21ur-10890, 21ur-10927, 21ur-11063, 21ur-11151, 21ur-11187, 21ur-11203, 21ur-11233, 21ur-11261,
21ur-1138, 21ur-11384, 21ur-1139, 21ur-11432, 21ur-11529, 21ur-11589, 21ur-11598, 21ur-11604, 21ur-11631, 21ur-11732, 21ur-11780, 21ur-11836, 21ur-11847, 21ur-11874, 21ur-11966, 21ur-11977, 21ur-12038, 21ur-12090, 21ur-12119, 21ur-12120, 21ur-12231, 21ur-12272, 21ur-12279, 21ur-12294, 21ur-12313,
21ur-12378, 21ur-12380, 21ur-12468, 21ur-12499, 21ur-12532, 21ur-1258, 21ur-126, 21ur-1261, 21ur-12712, 21ur-12756, 21ur-12794, 21ur-12807, 21ur-12859, 21ur-12913, 21ur-12945, 21ur-12960, 21ur-13014, 21ur-13033, 21ur-13046, 21ur-13102, 21ur-13138, 21ur-13226, 21ur-13227, 21ur-13274, 21ur-13424,
21ur-13444, 21ur-13458, 21ur-13468, 21ur-13480, 21ur-13525, 21ur-13550, 21ur-13565, 21ur-1357, 21ur-1359, 21ur-13616, 21ur-1368, 21ur-13751, 21ur-138, 21ur-13802, 21ur-13808, 21ur-13854, 21ur-13939, 21ur-14023, 21ur-14024, 21ur-14025, 21ur-14027, 21ur-14207, 21ur-14295, 21ur-14312, 21ur-14317,
21ur-14318, 21ur-14334, 21ur-14420, 21ur-14492, 21ur-14516, 21ur-14519, 21ur-14646, 21ur-14662, 21ur-14678, 21ur-14704, 21ur-14718, 21ur-14724, 21ur-14788, 21ur-14793, 21ur-14797, 21ur-14806, 21ur-14810, 21ur-14903, 21ur-14944, 21ur-14951, 21ur-150, 21ur-15000, 21ur-15008, 21ur-15024, 21ur-15028,
21ur-15064, 21ur-15099, 21ur-15174, 21ur-15210, 21ur-15374, 21ur-15419, 21ur-15436, 21ur-15445, 21ur-15589, 21ur-15640, 21ur-15670, 21ur-157, 21ur-1572, 21ur-1581, 21ur-16, 21ur-1607, 21ur-1645, 21ur-1694, 21ur-1815, 21ur-184, 21ur-1867, 21ur-1908, 21ur-205, 21ur-2072, 21ur-2073,
21ur-2237, 21ur-2296, 21ur-2361, 21ur-2383, 21ur-2397, 21ur-2427, 21ur-2475, 21ur-2546, 21ur-2599, 21ur-2674, 21ur-3021, 21ur-3045, 21ur-3216, 21ur-3285, 21ur-3341, 21ur-3628, 21ur-3722, 21ur-3785, 21ur-3824, 21ur-3838, 21ur-3962, 21ur-3995, 21ur-409, 21ur-4138, 21ur-4166,
21ur-4225, 21ur-4239, 21ur-436, 21ur-4521, 21ur-4553, 21ur-4621, 21ur-4815, 21ur-4913, 21ur-4914, 21ur-496, 21ur-4977, 21ur-5036, 21ur-506, 21ur-5389, 21ur-5406, 21ur-5528, 21ur-5578, 21ur-5825, 21ur-592, 21ur-5956, 21ur-6138, 21ur-6144, 21ur-6171, 21ur-6245, 21ur-6279,
21ur-6358, 21ur-6459, 21ur-6496, 21ur-6499, 21ur-6540, 21ur-6602, 21ur-664, 21ur-6651, 21ur-6659, 21ur-6679, 21ur-6681, 21ur-6692, 21ur-6721, 21ur-6973, 21ur-7157, 21ur-7216, 21ur-7304, 21ur-7330, 21ur-7338, 21ur-7423, 21ur-7536, 21ur-7725, 21ur-7749, 21ur-7809, 21ur-7869,
21ur-7899, 21ur-7955, 21ur-8003, 21ur-8056, 21ur-8271, 21ur-8310, 21ur-8401, 21ur-847, 21ur-8595, 21ur-8660, 21ur-8662, 21ur-8766, 21ur-8772, 21ur-8796, 21ur-8830, 21ur-8844, 21ur-8870, 21ur-8889, 21ur-8973, 21ur-9015, 21ur-9021, 21ur-9052, 21ur-9076, 21ur-9197, 21ur-9245,
21ur-9273, 21ur-9313, 21ur-9319, 21ur-932, 21ur-9409, 21ur-941, 21ur-944, 21ur-9489, 21ur-9628, 21ur-963, 21ur-9639, 21ur-9650, 21ur-9674, 21ur-9682, 21ur-97, 21ur-9710, 21ur-9987, 2L52.1, aagr-3, aak-2, aakb-2, aakg-1, aakg-5, aars-1, aars-2,
aat-3, abce-1, abcf-1, abcf-2, abcf-3, abhd-11.2, abhd-12, abhd-5.2, abi-1, abl-1, abtm-1, abu-13, acdh-13, acdh-9, acin-1, acl-1, acl-2, acl-6, aco-1, aco-2, acs-19, act-1, act-2, act-4, ada-2,
adah-1, adm-2, adm-4, adpr-1, adr-1, aex-3, affl-2, agef-1, agl-1, ags-3, agt-2, AH10.8, AH9.7, aha-1, ahcy-1, ahsa-1, ain-1, aip-1, aipl-1, air-1, air-2, ajm-1, aka-1, akap-17A, akir-1,
alfa-1, alg-1, alg-2, alg-5, algn-10, algn-13, algn-14, algn-5, algn-6, alh-6, alh-9, allo-1, aly-2, aly-3, ama-1, aman-2, amph-1, anc-1, angl-1, ani-1, anmt-1, anr-43, ant-1.1, apa-2, apb-1,
apg-1, apm-1, apm-3, aps-1, aps-2, aps-3, aptf-2, apy-1, aqp-10, arf-1, arf-5, arf-6, ari-1.4, ari-2, arid-1, arl-8, arle-14, arp-1, arp-11, arr-1, arrd-19, arv-1, arx-2, arx-3, arx-4,
arx-6, arx-7, asb-2, asd-1, asd-2, asg-1, asg-2, ash-2, asna-2, aspm-1, atad-3, atf-6, atfs-1, atg-13, atg-16.1, atg-16.2, atg-18, atg-3, atg-4.1, atg-9, atgp-1, athp-1, atm-1, atp-1, atp-2,
atp-3, atp-4, atp-5, attf-2, attf-3, attf-5, atx-2, ave-1, B0024.11, B0034.8, B0035.15, B0035.19, B0035.3, B0041.8, B0041.9, B0205.1, B0205.12, B0205.8, B0205.9, B0207.6, B0212.3, B0228.1, B0228.6, B0250.15, B0250.18,
B0250.19, B0250.4, B0250.5, B0272.3, B0280.21, B0280.22, B0280.9, B0284.3, B0285.3, B0303.4, B0303.7, B0336.14, B0336.16, B0350.80, B0350.84, B0361.11, B0365.10, B0393.10, B0393.12, B0395.3, B0412.6, B0412.7, B0432.10, B0457.2, B0464.6,
B0464.9, B0478.25, B0491.6, B0495.5, B0495.9, B0507.2, B0511.12, B0511.17, B0524.6, B0546.4, B0547.34, baf-1, bag-1, bath-10, bath-36, bath-38, bath-39, bath-40, bath-41, bath-42, bckd-1A, bcl-7, ben-1, best-18, bet-2,
bir-1, bir-2, bli-6, blos-1, bltp-3B, bmk-1, bmy-1, bop-1, bra-1, bra-2, brc-1, bre-4, btbd-10, btf-1, bub-1, bud-13, C01A2.1, C01B10.48, C01B10.49, C01B10.9, C01F6.15, C01G10.10, C01G10.7, C01G10.9, C01G8.10,
C02B10.4, C02B8.6, C02D5.2, C02F4.10, C02F5.10, C02F5.15, C03A3.2, C03A3.7, C03B8.3, C03E10.8, C03H5.3, C03H5.5, C04A11.2, C04E7.t1, C04G6.2, C05B10.19, C05D11.13, C05D2.12, C05D2.13, C05E11.9, C06A1.4, C06A1.9, C06A5.3, C06B8.7, C07A12.19,
C07A9.14, C07A9.9, C07E3.15, C07E3.9, C07H6.2, C07H6.9, C08B11.13, C08B6.8, C08D8.3, C08D8.6, C08F8.13, C08F8.2, C08F8.9, C08H9.16, C09B7.2, C09D4.4, C09E7.4, C09E7.7, C09F9.1, C09G5.7, C09G9.1, C09H10.11, C09H10.13, C09H10.5, C10F3.15,
C10F3.16, C10G11.13, C10G8.9, C10H11.11, C10H11.12, C11D2.4, C13B4.1, C13F10.6, C13G3.6, C13G3.8, C14A11.9, C14B1.2, C14B9.10, C14F11.14, C14F5.10, C14F5.11, C15C6.3, C15C7.12, C15C8.11, C15C8.4, C15C8.5, C15F1.14, C15F1.15, C15H11.11, C15H9.9,
C16A11.2, C16A3.11, C16A3.15, C16A3.6, C16C10.4, C16C2.7, C16C2.8, C16C4.18, C16D9.10, C16D9.11, C16D9.13, C16H3.3, C16H3.6, C16H3.t1, C17C3.11, C17C3.22, C17C3.23, C17D12.8, C17E4.20, C17G1.11, C17G1.5, C17G1.9, C17G10.14, C17H12.2, C17H12.31,
C17H12.32, C17H12.35, C18A11.13, C18A3.12, C18A3.14, C18B12.4, C18B12.9, C18B2.4, C18D11.3, C18E9.5, C23G10.7, C24A11.11, C24A11.12, C24D10.4, C24D10.47, C24D10.6, C24F3.2, C24F3.7, C24G6.10, C24G6.12, C24G6.8, C24H10.2, C24H12.4, C25A1.1, C25A1.15,
C25A1.16, C25A11.2, C25D7.18, C25F6.1, C25F6.10, C25F6.12, C25F6.15, C26B2.13, C26B2.7, C26C6.12, C26C6.13, C26C6.14, C26D10.3, C26D10.4, C26E6.13, C26E6.14, C26E6.15, C26F1.13, C26F1.14, C26F1.3, C27C12.1, C27C12.4, C27D6.14, C27F2.10, C27F2.9,
C27H6.12, C28A5.7, C28A5.9, C28G1.2, C28G1.9, C28G1.t1, C29A12.1, C29E4.12, C29E4.13, C29F7.3, C29F7.t2, C29H12.2, C30B5.2, C30C11.14, C30E1.9, C30F12.2, C30H6.9, C31E10.5, C31E10.6, C31H2.10, C31H2.6, C32D5.11, C33A11.2, C33A12.3, C33A12.4,
C33D9.13, C33E10.1, C33E10.9, C33G3.12, C33G3.t2, C34B7.1, C34C12.2, C34C12.8, C34D10.1, C34D4.4, C34E10.10, C34F11.10, C34F6.18, C34F6.7, C34F6.9, C34G6.13, C35B1.2, C35B8.3, C35B8.6, C35D10.10, C35D10.18, C35D10.5, C35E7.4, C35E7.5, C36A4.12,
C36A4.14, C36B1.16, C36B7.6, C36E6.2, C36E8.11, C37A2.8, C37A2.t1, C37C3.16, C37C3.2, C37C3.9, C37H5.13, C37H5.15, C37H5.16, C37H5.5, C38H2.2, C38H2.4, C39E9.12, C39F7.5, C39F7.7, C40H1.11, C41D11.3, C42C1.12, C42D4.18, C43G2.25, C43G2.26,
C43G2.t1, C45B11.8, C45B11.9, C45B2.6, C45G9.11, C45G9.2, C46C11.5, C46C2.12, C46C2.2, C46F11.4, C47D12.2, C47D2.4, C47D2.5, C47E8.4, C47G2.4, C47G2.6, C49A9.10, C49C3.15, C49C3.6, C49C3.8, C49F5.6, C49F8.10, C49H3.14, C49H3.15, C49H3.3,
C50B6.3, C50E3.5, C50F4.4, C50F4.6, C52B9.4, C52E4.14, C52E4.7, C52E4.8, C53A5.13, C53A5.18, C53B4.3, C53C11.7, C53D5.5, C53D6.6, C53H9.2, C53H9.3, C54C6.8, C54C6.9, C54D10.10, C54E10.6, C54E4.10, C54H2.10, C55A6.1, C55A6.10, C56A3.4,
C56A3.5, C56C10.14, C56C10.15, C56E6.11, C56E6.14, C56G2.15, cacn-1, calf-1, calm-1, calu-1, calu-2, cank-26, cap-1, cap-2, capg-1, capg-2, car-1, cars-1, cas-1, cash-1, catp-6, cav-1, cav-2, cbp-1, ccar-1,
ccch-3, cccp-1, ccd-5, ccdc-12, ccdc-47, ccf-1, ccm-3, ccnk-1, ccr-4, cct-1, cct-2, cct-3, cct-4, cct-5, cct-6, cct-7, cct-8, ccz-1, cdc-14, cdc-37, cdc-42, cdc-48.1, cdc-48.2, cdc-5L, cdc-6,
cdc-73, cdf-1, cdgs-1, cdk-1, cdk-11.1, cdk-11.2, cdk-12, cdk-4, cdk-5, cdk-7, cdk-8, cdk-9, cdkr-3, cdl-1, cdr-6, cdt-1, cdt-2, cebp-1, cebp-2, cec-1, cec-3, cec-5, ced-5, ced-7, ced-8,
ced-9, cee-1, ceh-20, ceh-21, ceh-38, ceh-39, ceh-6, ceh-83, ceh-88, ceh-89, ceh-92, ceh-93, cel-1, cept-2, cert-1, ces-2, cest-5.1, cey-4, cfim-1, cfim-2, cgef-1, cgh-1, chaf-1, chaf-2, chc-1,
chch-3, chd-1, chd-3, chd-7, chin-1, chk-1, chmp-7, chn-1, chp-1, chup-1, ciao-1, ciao-2B, cic-1, cids-2, cisd-3.1, cisd-3.2, cit-1.1, cit-1.2, citk-1, citk-2, ckb-4, cki-2, cku-80, clec-104, clec-266,
clec-53, clec-57, clec-87, clh-5, clic-1, clp-2, clpp-1, cls-2, clsp-1, clu-1, cmk-1, cmt-1, cmtr-1, cmtr-2, cnb-1, cnk-1, cnnm-2, cnt-1, coa-3, coa-5, cogc-2, cogc-4, cogc-6, cogc-8, coh-1,
coh-3, col-2, col-38, col-63, col-71, col-72, col-8, com-1, copa-1, copb-2, copd-1, cope-1, copg-1, copz-1, coq-3, cor-1, cox-10, cox-14, cox-4, cox-5A, cox-5B, cox-6A, cox-6B, cox-6C, cpf-1,
cpf-2, cpi-2, cpn-3, cpna-3, cpr-9, cpsf-1, cpsf-2, cpsf-4, cpt-2, cpz-1, cra-1, crh-1, crh-2, crld-1, crn-1, crn-7, crt-1, csa-1, csb-1, csc-1, csn-1, csn-5, cTel55X.1, ctf-4, ctnb-1,
cts-1, cul-1, cul-3, cul-4, cup-14, cup-2, cup-5, cwc-15, cwf-19L1, cwf-19L2, cyb-1, cyb-3, cyc-1, cyc-2.1, cye-1, cyk-3, cyk-4, cyl-1, cyn-1, cyn-10, cyn-11, cyn-15, cyn-3, cyn-4, cyn-5,
cyn-7, cyn-8, cyp-25A4, cyy-1, czw-1, D1007.15, D1007.20, D1007.22, D1037.1, D1046.11, D1046.16, D1046.2, D1046.t1, D1054.1, D1069.3, D1086.3, D2005.4, D2021.5, D2021.6, D2023.6, D2024.14, D2024.15, D2024.4, D2089.8, D2096.14,
D2096.5, dad-1, daf-10, daf-15, daf-18, daf-19, daf-3, daf-31, daf-41, dagl-2, dao-4, dao-5, dbt-1, dcap-1, dcap-2, dcn-1, dcp-66, dcs-1, ddp-1, ddx-15, ddx-17, ddx-23, ddx-46, denn-4, dhfr-1,
dhhc-1, dhhc-10, dhhc-14, dhhc-4, dhhc-7, dhhc-9, dhs-1, dhs-11, dhs-2, dhs-6, dib-1, did-2, dif-1, din-1, dip-2, dis-3, disl-2, dkc-1, DL2.1, DL2.2, dlat-2, dlc-1, dld-1, dli-1, dlst-1,
dna-2, dnbp-1, dnc-1, dnc-2, dnc-4, dnj-1, dnj-10, dnj-11, dnj-12, dnj-13, dnj-14, dnj-16, dnj-19, dnj-20, dnj-22, dnj-25, dnj-28, dnj-29, dnj-5, dnj-7, dnj-8, dnj-9, dnpp-1, dnsn-1, dock-11,
dog-1, dohh-1, dot-1.1, dpff-1, dph-2, dpl-1, dpm-3, dpsm-1, dpy-22, dpy-23, dpy-26, dpy-27, dpy-30, drap-1, drp-1, drr-2, dscc-1, dsh-2, dus-2, duxl-1, dvc-1, dxbp-1, DY3.11, DY3.8, DY3.9,
dyf-1, dyf-3, dyn-1, E01A2.11, E01A2.9, E01B7.2, E01G4.3, E01G4.7, E02D9.1, E02H1.1, E03H4.8, E03H4.9, E04F6.6, eaf-1, ears-2, eas-1, eat-16, eat-6, ech-2, ech-4, ech-5, eco-1, ecps-1, ect-2, edc-4,
eea-1, EEED8.15, eef-1A.1, eef-1A.2, eef-1B.1, eef-1B.2, eef-1G, eef-2, eel-1, eelo-1, eelo-2, efhd-1, efl-1, efr-3, eftu-2, egg-5, egl-21, egl-30, egli-1, ego-2, egrh-2, ehbp-1, eif-1, eif-1.A, eif-2A,
eif-2Balpha, eif-2Bbeta, eif-2Bdelta, eif-2Bepsilon, eif-2beta, eif-2Bgamma, eif-2gamma, eif-3.B, eif-3.C, eif-3.D, eif-3.E, eif-3.G, eif-3.H, eif-3.I, eif-3.J, eif-4A3, eif-6, ekl-1, ekl-4, ekl-6, elb-1, elks-1, elof-1, elpc-1, elpc-2,
emb-1, emb-27, emb-4, emb-5, emc-1, emc-6, emr-1, enee-1, enpl-1, ent-1, ent-2, ent-6, enu-3.1, enu-3.2, eor-1, eor-2, epc-1, epg-2, epg-4, epg-5, epg-6, epg-7, epg-8, epg-9, epn-1,
ept-1, erd-2.2, erfa-1, erfa-3, ergi-3, erh-1, eri-3, erm-1, ero-1, etfb-1, ets-6, evl-14, evl-18, exoc-7, exoc-8, exos-2, exos-3, exos-4.1, exos-7, exos-8, exos-9, F01D4.5, F01D5.12, F01D5.14, F01F1.3,
F01G4.4, F01G4.6, F02C12.3, F02D10.14, F02E9.1, F02E9.3, F02E9.5, F07C3.14, F07E5.5, F07F6.2, F07F6.8, F07H5.5, F08B12.7, F08B6.1, F08B6.6, F08D12.12, F08F1.14, F08F3.8, F08F8.10, F08G12.3, F08G2.12, F08G2.13, F08G2.14, F08G2.16, F08G2.17,
F08G2.5, F08H9.11, F09A5.11, F09B12.5, F09C8.2, F09C8.5, F09E5.10, F09E5.11, F09E5.18, F09E5.22, F09E5.3, F09E5.8, F09E5.9, F09G2.14, F09G2.2, F09G8.7, F10A3.17, F10C1.t1, F10D11.2, F10D7.5, F10E7.12, F10E7.5, F10E9.11, F10E9.3, F10E9.4,
F10E9.5, F10E9.7, F10F2.12, F10G7.9, F11A1.t2, F11A10.5, F11A10.6, F11C1.1, F11C1.7, F11H8.6, F11H8.8, F12A10.8, F12F6.13, F12F6.14, F13A7.14, F13B12.13, F13B12.15, F13C5.1, F13C5.2, F13D11.13, F13D11.14, F13D11.9, F13D12.3, F13E6.1, F13E9.11,
F13G11.145, F13G3.10, F13G3.6, F13G3.7, F13H10.10, F13H10.11, F13H10.8, F13H8.2, F14H8.8, F16A11.5, F16B12.4, F16B12.6, F17A9.4, F17C11.15, F17C11.21, F17C11.24, F17C11.4, F17E5.2, F17H10.1, F18A1.11, F18A11.3, F18H3.1, F19B10.1, F19B2.12, F19B6.1,
F19C6.11, F19C6.2, F19F10.11, F20D1.13, F20D1.15, F20D1.3, F20D12.10, F20D12.12, F20G2.7, F20H11.4, F21C10.10, F21C10.15, F21C10.7, F21D5.7, F21F3.7, F22B3.16, F22B3.19, F22D3.4, F22D3.7, F22D6.14, F22D6.8, F22D6.9, F22E12.10, F22E12.9, F22E5.21,
F22E5.9, F22F1.6, F22F1.t7, F22G12.4, F23F1.5, F23H11.5, F25B4.4, F25B4.7, F25B5.3, F25B5.6, F25D1.11, F25D7.11, F25D7.6, F25D7.9, F25E5.1, F25F2.1, F25F2.6, F25G6.9, F25H2.15, F25H2.4, F25H8.2, F25H9.7, F26A3.7, F26D11.16, F26E4.14,
F26E4.16, F26F2.7, F26F4.14, F26F4.8, F26F4.9, F26G1.1, F26H11.4, F27C1.16, F27C1.17, F27C1.2, F27C1.4, F27D4.4, F27D4.7, F28C1.1, F28C1.12, F28C10.3, F28C6.11, F28D1.13, F28F8.9, F28H1.1, F28H6.4, F28H6.t5, F29A7.3, F29A7.4, F29A7.6,
F29A7.8, F29B9.11, F29C4.9, F29D10.6, F29D10.7, F29G9.10, F30A10.16, F30A10.9, F30F8.1, F30F8.5, F31D4.2, F31E3.10, F31E8.4, F31E8.8, F31F7.5, F31F7.6, F32A11.1, F32B5.9, F32B6.14, F32D8.13, F32D8.14, F32D8.5, F32D8.7, F32H2.10, F33A8.11,
F33A8.4, F33C8.6, F33C8.7, F33C8.9, F33H2.2, F33H2.3, F33H2.8, F35A5.8, F35D11.4, F35D2.16, F35F10.1, F35G12.7, F35G2.3, F36A2.7, F36A2.9, F36D3.1, F36D4.11, F36D4.5, F36H1.13, F37A4.1, F37A4.2, F37F2.2, F37F2.4, F38A1.8, F38A5.2,
F38E1.6, F38E11.10, F38E11.25, F38E11.9, F38E9.8, F38H4.16, F39B2.14, F39B2.3, F39C12.1, F39E9.10, F39G3.3, F39H11.1, F40B5.2, F40F11.3, F40F11.5, F40F11.6, F40F4.7, F40F8.1, F40F8.11, F40F9.14, F40F9.15, F41B5.1, F41D9.t3, F41H10.3, F41H10.4,
F42A10.11, F42A10.12, F42A10.5, F42A9.8, F42C5.14, F42C5.16, F42G8.16, F43A11.8, F43C11.14, F43C11.6, F43E2.1, F43H9.3, F44A2.13, F44B9.11, F44B9.8, F44D12.17, F44D12.18, F44E2.3, F44E2.7, F44E2.8, F44E2.9, F44E5.14, F44E5.4, F44E5.5, F44E7.13,
F44E7.17, F44E7.4, F44E7.5, F44E7.9, F44F1.6, F44G4.3, F45B8.9, F45E4.6, F45F2.10, F46B6.15, F46C5.9, F46F2.12, F46F2.9, F46F3.10, F46F3.14, F46F3.6, F46H5.2, F46H5.4, F46H6.8, F47B10.11, F47B7.10, F47B7.2, F47B8.3, F47D12.9, F47F6.13,
F47F6.15, F47G4.13, F47G4.9, F48A11.4, F48B9.8, F48C1.12, F48C1.3, F48E3.11, F48E8.8, F48F7.6, F48G7.4, F49B2.8, F49C12.12, F49C12.9, F52B10.22, F52B10.8, F52B10.9, F52B5.9, F52C12.2, F52D10.12, F52D10.7, F52D2.7, F52E10.8, F52H2.1, F52H2.12,
F52H2.13, F52H2.5, F52H2.9, F53A2.9, F53B1.2, F53B3.10, F53B3.12, F53B3.5, F53B3.8, F53C11.5, F53C3.6, F53E10.6, F53F4.12, F53F8.5, F53G12.12, F53G12.15, F53G12.16, F53H1.3, F53H1.4, F53H4.4, F53H4.6, F54A3.10, F54A3.6, F54B11.5, F54B11.9,
F54C4.4, F54C9.12, F54C9.14, F54C9.16, F54C9.17, F54C9.9, F54D10.5, F54D11.4, F54D5.18, F54D5.21, F54D5.22, F54D5.5, F54D5.9, F54D8.6, F54D8.7, F54E4.11, F54E4.14, F54E4.17, F54E7.10, F54E7.11, F54F2.13, F54G8.6, F54H12.9, F54H5.10, F55A11.1,
F55A12.16, F55A12.5, F55A3.7, F55C10.8, F55F10.1, F55F8.3, F55G7.1, F56A8.10, F56A8.3, F56B3.11, F56B3.3, F56C11.3, F56C3.t1, F56C9.10, F56D12.10, F56D2.2, F56D5.4, F56F10.2, F56F3.10, F56F3.11, F56G4.6, F56H11.11, F56H9.2, F57A10.2, F57A8.9,
F57B10.17, F57B7.9, F57B9.1, F57C2.5, F57F5.t1, F57G12.1, F57G12.12, F57G12.6, F57H12.10, F58A3.6, F58A4.6, F58B3.6, F58D5.5, F58D5.t1, F58F12.1, F58G1.11, F58G1.12, F58G1.2, F58H1.3, F59A2.5, F59A3.14, F59A3.7, F59A6.11, F59A7.8, F59B1.8,
F59B2.8, F59C6.15, F59C6.18, F59C6.19, F59E12.14, F59F3.10, F59F5.9, fahd-1, famh-136, fan-1, far-1, farl-11, fars-1, fars-3, fat-3, fau-1, fbxa-11, fbxa-124, fbxa-137, fbxa-141, fbxa-153, fbxa-66, fbxa-67, fbxa-83, fbxa-90,
fbxb-107, fbxb-58, fbxb-66, fbxb-77, fbxb-85, fbxb-88, fbxc-23, fbxc-33, fbxc-41, fbxc-44, fbxc-51, fbxc-54, fbxc-57, fbxl-2, fbxl-3, fcd-2, fce-2, fcho-1, fdx-2, fem-1, fem-2, fib-1, fic-1, figl-1, fipp-1,
fipr-17, fitm-2, fkb-1, fkb-2, fkb-6, fkb-7, fkh-7, flap-1, flcn-1, fld-1, flh-3, fli-1, flwr-1, fmo-5, fnta-1, frg-1, frm-1, frm-10, frpr-14, ftt-2, fubl-1, fubl-2, fum-1, fust-1, fzy-1,
gad-1, gadr-6, gakh-1, gap-3, garr-1, gbas-1, gbf-1, gcc-1, gck-1, gcl-1, gclm-1, gcn-1, gcn-2, gcna-1, gcy-33, gcy-35, gei-14, gei-6, gei-8, gen-1, gex-2, gex-3, gex-4, gfi-3, gfl-1,
gfm-1, gid-1, gid-7, git-1, gld-3, gldi-1, gldi-2, gldi-4, gldi-7, gldi-8, gldr-2, glel-1, glit-1, glo-4, glp-4, glr-6, glt-3, gly-11, gly-12, gly-13, gly-20, gly-5, gly-7, gly-9, gmeb-1,
gmn-1, gmpr-1, gmps-1, gna-1, gob-1, golg-4, golg-5, gon-14, gon-4, gop-1, gpa-1, gpa-7, gpa-9, gpap-1, gpb-2, gpc-2, gphr-1, gpi-1, gpr-1, gpr-2, gras-1, grk-1, grld-1, grp-1, grwd-1,
gsa-1, gskl-1, gsox-1, gsp-2, gsr-1, gss-1, gst-20, gst-30, gst-33, gst-43, gtbp-1, gtf-2E2, gtf-2H3, gtsf-1, gut-2, gyf-1, H01A20.3, H06I04.8, H06I04.9, H08J11.6, H12I19.115, H13N06.10, H13N06.9, H14A12.3, H14A12.8,
H14E04.2, H20J04.6, H27M09.5, H27M09.6, H28G03.2, H32C10.97, H35B03.2, H35N09.2, H38K22.8, H40L08.1, H41C03.3, hach-1, haf-2, haf-3, haf-6, ham-3, haps-1, har-1, hars-1, hasp-1, hat-1, hcf-1, hcp-1, hcp-3, hcp-4,
hcp-6, hda-1, hda-11, hda-6, hecd-1, hel-1, hex-3, hgap-1, hgap-2, hgrs-1, hid-1, hil-2, hil-3, hil-4, hil-5, hil-7, him-10, him-17, him-19, hinf-1, hip-1, hira-1, his-1, his-2, his-24,
his-3, his-31, his-32, his-35, his-37, his-38, his-4, his-40, his-41, his-5, his-59, his-6, his-60, his-61, his-62, his-63, his-64, his-67, his-68, his-72, hmg-1.1, hmg-1.2, hmg-11, hmg-4, hmg-6,
hmgr-1, hmgs-1, hmp-1, hop-1, hpk-1, hpo-10, hpo-11, hpo-12, hpo-18, hpo-29, hpo-35, hpo-8, hpo-9, hpr-17, hpr-9, hrpa-1, hrpf-1, hrpf-2, hrpk-1, hrpr-1, hrpu-1, hrpu-2, hsb-1, hsd-2, hsp-1,
hsp-110, hsp-16.2, hsp-16.41, hsp-3, hsp-6, hsp-60, hsp-90, hsr-9, hst-2, hst-6, htt-1, htz-1, hum-5, hut-1, hxk-2, hxk-3, hyl-1, hyl-2, hyls-1, iars-1, icd-1, icd-2, icln-1, icp-1, idh-1,
idh-2, idha-1, idhb-1, idhg-1, ife-2, ife-3, ife-4, ifet-1, iff-1, iff-2, iffb-1, ifg-1, ift-43, ift-81, ify-1, iglr-2, ile-1, ile-2, ilkp-1, ima-1, ima-2, ima-3, imb-1, imb-2, imb-3,
immp-1, immt-1, imp-2, impt-1, inf-1, ins-39, intk-1, ints-1, ints-11, ints-2, ints-3, ints-4, ints-5, ints-8, ints-9, inx-12, inx-2, inx-3, inx-7, ipla-2, ipla-3, ipla-6, ippk-1, ire-1, iscu-1,
islo-1, isp-1, istr-1, isw-1, isy-1, itsn-1, ivns-1, ivph-3, JC8.17, jhdm-1, jkk-1, jmjc-1, jmjd-1.2, jmjd-4, jph-1, jtr-1, jun-1, K01D12.18, K01G5.10, K01G5.11, K02A6.3, K02B9.6, K02B9.9, K02C4.7, K02E2.11,
K02E2.12, K02E2.6, K02E7.12, K02F2.11, K02F3.2, K02G10.14, K02G10.9, K04B12.2, K04B12.8, K04C1.2, K04C1.3, K04C2.8, K04D7.17, K04D7.8, K04D7.9, K04F10.1, K04F10.3, K04F10.7, K04G2.14, K04G2.15, K04G7.1, K05C4.2, K05C4.7, K05C4.8, K05C4.9,
K05F1.6, K06A4.13, K06A4.t1, K06H7.2, K06H7.7, K07A1.15, K07A3.4, K07B1.7, K07C10.2, K07C10.6, K07C11.11, K07C5.11, K07C5.13, K07C5.2, K07C5.3, K07D4.2, K07E3.1, K07E3.2, K07E8.13, K07E8.7, K07H8.14, K08A8.4, K08A8.8, K08B12.6, K08B12.7,
K08D10.13, K08D12.3, K08F11.6, K08F11.7, K08F4.14, K08F4.3, K08F8.12, K08F9.4, K08H10.14, K08H10.15, K08H10.16, K09C4.10, K09E9.3, K09G1.1, K10B2.4, K10B3.5, K10D2.5, K10D6.7, K11D2.4, K11D5.2, K11D9.7, K11G12.6, K11H12.12, K11H12.13, K11H12.8,
K11H12.t1, K12G11.12, K12H4.5, kars-1, kat-1, kbp-1, kbp-3, kbp-4, kbp-5, kcc-2, kel-1, kel-3, kgb-1, kin-10, kin-20, kin-29, kin-3, klc-1, kle-2, klp-11, klp-13, klp-15, klp-16, klp-18, klp-19,
klp-20, klp-7, knl-1, knl-2, knl-3, krr-1, kup-1, kxd-1, lact-4, lact-9, larp-1, larp-5, lbp-4, lcmt-1, ldh-1, ldp-1, lea-1, lec-1, lelo-4, lem-2, lem-3, lem-4, lep-2, let-391, let-49

Factor: D3YT77
